# polyclonal hypergammaglobulinemia

Organism: Drosophila melanogaster
Source: Alliance of Genome Resources disease annotations
Evidence codes: IEA electronic annotation

Associated genes (1):
- gammaCOP (Coat Protein (coatomer) gamma): implicated via orthology, IEA based on Copg1 (Mmu)

Identifier: DOID:2344
Parent terms: is a plasma protein metabolism disease
